Organism: Homo sapiens
Source: miEAA, miRTarBase mature

microRNAs (17):
- hsa-miR-4700-3p
- hsa-miR-7151-3p
- hsa-miR-6506-5p
- hsa-miR-16-5p
- hsa-miR-4433b-3p
- hsa-miR-103a-3p
- hsa-miR-6504-3p
- hsa-miR-4698
- hsa-miR-619-5p
- hsa-miR-5089-5p
- hsa-miR-4433a-3p
- hsa-miR-4731-5p
- hsa-miR-130b-3p
- hsa-miR-484
- hsa-miR-181c-5p
- hsa-miR-6807-5p
- hsa-miR-5589-5p

microRNA set: SAV1
